regulation of oxidative phosphorylation
Xenopus tropicalis, Gene Ontology annotations

Any process that modulates the frequency, rate or extent of the chemical reactions and pathways resulting in the phosphorylation of ADP to ATP that accompanies the oxidation of a metabolite through the operation of the respiratory chain. Oxidation of compounds establishes a proton gradient across the membrane, providing the energy for ATP synthesis.

Identifier: GO:0002082
Synonyms: OXPHOS
Parent terms: is a regulation of aerobic respiration
Regulates: regulates oxidative phosphorylation
Child terms with annotated genes: negative regulation of oxidative phosphorylation (1)
Aspect: biological process
Evidence codes: IEA electronic annotation; ISS sequence or structural similarity

Genes annotated directly (2):
- cox7a2l (cytochrome c oxidase subunit VIIa polypeptide 2 like): acts upstream of or within, IEA
- uqcc2 (ubiquinol-cytochrome c reductase complex assembly factor 2): acts upstream of or within, ISS

Further genes annotated to more specific terms (1):
etfrf1
